ovarian serous cystadenocarcinoma (part 2 of 4)
Rattus norvegicus, Rat Genome Database disease ontology annotations

An ovary serous adenocarcinoma that has material basis in glandular epithelium, in which cystic accumulations of retained secretions are formed.

Identifier: DOID:5746
Parent terms: is a ovarian cystadenocarcinoma; is a ovary serous adenocarcinoma; is a Serous Cystadenoma
Evidence codes: ISO sequence orthology

Genes annotated directly: ISO from ClinVar, continued:
Ccnyl1, Tmf1, Nbr1, Tpd52l1, Zfp35, C7h8orf82, Lypd6, Asmtl, Kin, Ankrd11, Adck2, Aldh2, Rnf214, Abcg2, Muc13, Sox6, Ccnd1, Ccdc27, Efcab11, Adamts19, Maged2, Tmem231, Nars1, Adgrb1, Gabpa,
Serpina5, Letmd1, Mr1, Camk1g, B3gnt8, Alms1, Sptb, Pdha1, Rhbdd2, Sumf2, Fiz1, Kctd2, Il18bp, Samhd1, Jag1, Smndc1, Entpd2, Tmem9b, Prkn, Per3, Clu, Lmo4, Nip7, Dnase1, Mrpl30,
Sell, Sybu, Pcsk5, Klk1c10, Usp8, Slc1a6, Tnk1, Tom1l2, Mlph, Chst15, Hkdc1, Grid2, Rab1a, Aldh5a1, Ppp1r12a, Slc44a3, Ms4a4a, Kmt2b, Bbs7, Mettl25, Epb41, Galnt11, Nup50, Capg, Tnnc2,
Abo, Phc1, Grip1, Slc28a3, Slco4c1, Sorbs2, Fam89b, Tceal3, Mcfd2, Cpxm2, Champ1, Tgif1, 2510039O18Rikl, Pram1, Uimc1, Hoxa3, Get3, Cfp, Eif3i, Rab1b, Avl9, Trappc4, Ddx25, Vstm4, Ruvbl1,
Zfp334, Spi1, Rab18, Exoc3l4, Fkbp15, Cd63, Pphln1, Cdv3, Hcfc1, Cers4, Abcb10, Usp34, Them5, Uevld, Dynlt3, Fcrl6, Syne4, Celsr3, Ppil1, Nek6, Eif5b, Tmem131l, Gnb3, Ogfod1, Traf3,
Rmnd5b, Ndufc1, Tmco1, Slc25a16, Ccdc150, Cd164l2, Fstl4, Klrc1, Tph1, Osbpl7, Tsg101, Hmox2, Mrps26, Clcnka, Lgmn, Jpx, Aen, Cftr, Mboat1, Gsk3b, Tek, Hectd1, Sp140, Vrk2, Ramp2,
Apba2, Inpp5b, Pla2g4c, Fam13b, Rara, Ap4s1, Dqx1, Cstpp1, Nfrkb, Tslig2, Sppl2b, Lars2, Tcta, Cyp2s1, Rps27l, Adipor1, Rab35, Cblc, Gpn1, Cst7, Mus81, Emc10, Tfam, Polr2i, Cntn5,
Hs2st1, Parp3, Nlrp2, Pin1, Rlf, Slc8a1, Veph1, Dtnb, Arl1, Mcc, Slc45a1, Zhx3, Nrdc, Baalc, Klhl12, Stx3, Tasor2, Sdc3, Psmc3, Scaf11, Syt6, Dpy19l2, Nr1h2, Rnf166, Mnda,
Pigv, B9d2, Sigirr, Slc35c1, Zfp839, Znf783, Kbtbd12, Fbxo4, Cnn3, Atg5, Scrn2, Cers2, Cbx7, Rps15a, Sytl5, Slc30a4, Smim19, Tsnare1, Tnfrsf19, Vrk1, Nfatc1, Cbx8, Gatad2a, Rap1gap2, Krcc1,
Hemk2, C1h11orf16, B3galnt1, Ankfy1, Eef1d, Zfp189, Chchd3, Ino80e, Antxr1, Lyplal1, Scara3, Apaf1, Wdfy4, Hmbox1, Ncapg, Wdr81, Unc13c, Catspere, Lypd1, Tnfrsf12a, Tm2d2, Gemin4, Ttc21a, Slu7, Eef1g,
Fgd6, Taf4b, Dph5, Wdsub1, Ankrd65, Cst3, Fbxo48, Tomm5, Pigq, Adarb2, Fchsd2, Tagln2, Slc4a1ap, Parl, Dpp9, Pcsk4, Gpm6b, Pim1, Snd1, Cmc2, C1qbp, Eps15, Sh2d4a, Potef-ps1, Cenpc,
Atp1b3, Atxn7, Wnt8b, Crls1, Chfr, Coil, Ikzf2, Tmem161a, Rtn4r, Mfsd12, Tec, Rap1a, Ccl28, Gpatch4, Skap1, Sack1b, Azin1, Erc1, Des, Entpd8, Iqgap1, Olfml2b, Ipo7, Xrn1, Aldh16a1,
Tedc1, Lrrc8d, Slc9a3, Ralgapb, St3gal4, Fam13c, Mphosph9, Osbp, Slc46a1, Coro2b, Pfas, Dock7, Tc2n, Adam11, Atp13a5, Slx4ip, Ly6h, Asf1b, Nlrp12, Fam98a, Gsap, Sox5, Clptm1l, Rhno1, Prelp,
Ncbp2, Cox19, Snapc2, Galc, Ern2, Tln2, Gabrg2, Arhgap1, Tbx6, Atp6v0e2, Zfp317, Rsl24d1, Abi3, Tamm41, Arhgef17, Ccm2l, Zcchc10, Aifm2, Cfap36, Agpat1, Pam, Zkscan8, Ccnb1ip1, Rttn, Sgpp2,
Sorbs1, Slc1a3, Mon2, Ap5z1, Mks1, Ncbp1, En2, Oaz2, Ap1m2, Magt1, Tfb2m, Derl3, Pou2f1, Taf6, Gpm6a, Slco6b1, Mitf, Vim, Gypc, Arid1a, Ubqln4, Lap3, Lrriq4, Mnat1, Fbxl18,
Kpnb1, Rad52, Nudcd3, Cd22, Arid4a, Metap1d, Tesmin, Carm1, Timm10b, Lamtor3, Crtc3, Fat3, Pycr3, Pcca, Zfp516, Wdr74, Abca3, Slc38a9, Klkb1, Thsd7a, Cd207, Abcd3, Serpinb7, Gtpbp1, Dapk3,
Cd6, Ap1s3, Bche, Plxnd1, Oxct1, Trim37, Gpank1, Fbxo36, Anxa1, Rps28, Tmsb10, Rev1, Farp2, Ccdc158, Kansl1l, Epha4, Ccnt2, Ccser2, Nfix, Fus, Rab11fip1, Zxdc, Mknk1, Elob, Slc47a2,
Mta1, Cog1, Ophn1, Pip4k2a, Luc7l3, Klhl2, Stxbp6, Gng7, Osbpl10, Otog, Heatr1, Trdmt1, Apoe, Slc7a9, Pofut1, Sertad3, Syn2, Stag1, Rfwd3, Tle2, Plekha7, Slc30a7, Faim, Vpreb3, Klhl18,
Pxdc1, Pyy, Slc39a7, Spcs3, Ankrd33, Bnc2, Ppp2ca, Sdhaf4, Chchd5, Itgax, Nxt2, Mapk14, Chn1, Ubxn11, Rabep2, Galnt3, Arid5b, Pabpc1, Gsk3a, Plekha8, Rrp1, Adgrb2, Skap2, Cpsf7, Ephb1,
Akr1a1, Tmprss4, Atp9b, Rfx6, Cask, Tent5a, Tbc1d16, Map3k2, Fam171a1, Proser1, Arhgef16, Ndufv2, Mrpl1, Flt3lg, Dnah6, Pth2r, Brd8, Abhd18, Mbd1, Lmf2, Grhl1, Sim2, Cadm4, Arfgap2, Khsrp,
Lbh, Hnrnpc, Mettl16, Clstn1, Ddr2, Marveld3, Ly6e, Rab39a, Kcnq1, Mroh9, Fndc1, Slc39a10, Chl1, Abcd2, Zdhhc15, Polr2e, St6galnac5, Cdc14b, Slc12a6, Parm1, Paxip1, Ctsb, Ntmt2, Bcorl1, Ccdc59,
Ercc1, Mterf1, Slc25a38, Prpf8, Cep41, Mphosph6, Mrpl42, Letm1, Glyr1, Mdh2, Rdh10, Mgat5b, Rap1gap, Col15a1, Atg3, Bace1, Nup98, Sptbn2, Ppp6r1, Ntmt1, Sirpa, Tmem39b, Acvr2b, Cct6a, Nup37,
Rnf130, Serinc5, Akt1, Urm1, Atf6b, Pmvk, Srsf11, Nup160, Hmgxb4, Cabyr, Ush2a, Fabp2, Tgm2, Ppfibp2, Cep135, Knstrn, Phf23, P2rx1, Cdc34, Btbd19, Kiaa1671, Boc, Tsen2, Rab22a, Etfdh,
Cnpy2, Cxcl6, Ttc12, Mettl22, Mphosph8, Zfp219, Usp5, Mgat1, Cdc37, Baz1b, Tesk1, Mrpl39, Cdcp2, Cox7a2l, Dipk1b, Prkx, Tcerg1, Ift52, Hvcn1, Crybg3, Itga9, LOC100909998, Rabep1, Ptprr, Abca13,
C17h6orf62, Eml6, Stxbp2, Mobp, Supt20h, Fstl5, Tspan9, Lhx6, Ccdc171, Rbpj, Anapc11, Slc27a2, Actr1a, Gtf3c1, Map2k5, Bsdc1, Mfsd1, Thap4, Tenm1, Cd40, Klhl36, Lepr, Slc7a6os, Csnk1g3, Cars1,
Nherf2, Mtfr1l, Gatad1, Psmd9, Atxn1, Mis12, Eepd1, Peg10, Nkiras1, Dnah2, Dync2i1, Suds3, Fndc3b, Cdc42ep2, Prrc2c, Snrpd1, Zfp207, Abtb1, Rgs1, Aqp9, Vps16, Slc18b1, Nlrc4, Ptpru, Morc4,
Xkr9, Brcc3, Lyn, Erbb3, Zfhx3, P2rx7, Gpr12, Nanos3, Slc24a1, Ccdc88a, Ftsj1, Dchs2, Cdh4, Hmgn5, Stard9, Arsg, Dhx58, Lto1, Clec4a3, Muc17, Trmt13, Tcf25, Defb1, Cmip, Ube2d2,
Sos2, Pex26, Phpt1, Cops9, Adnp, Dlx2, Lgals8, Lime1, Gbp1, Ugp2, Ube2k, Dok6, Tbcb, Haus8, Hacl2, Rsad1, Mob3b, Ubxn2b, Cdr2l, Prpsap2, Iqsec1, Gpr63, Cpne4, Mmel1, Arhgap17,
Rnps1, Washc1, Gpr107, Brsk1, Rspo1, Coro2a, Acap2, Adgrg1, Srpk2, Ufm1, Panx2, Scgb3a2, Pdxdc1, Grb10, Tfr2, Sh3bp2, Dync1h1, Hspa4, Fuca2, Afap1, Wdr46, Lgals5, Supv3l1, Gdap2, Sertad2,
Gne, Pik3c2a, Katnbl1, Lnx1, Tmem238, Nab1, Lsm10, Dnal1, Mib1, Rnf25, Map2k7, Fance, Rnf215, Fbxo16, Colec12, C1ql2, Cby1, Mbnl1, Spata33, Foxk1, Atp1b2, Prss53, Pex2, Ctnnbl1, Ddx54,
Samd1, Ero1a, Rpl6, Scgb1a1, Uchl5, Thrb, E2f5, Polr1e, Dstyk, Mtmr1, Smim24, Ddx18, Rab24, Nenf, Amd1, Cfap47, Muc6, Wac, Cacna2d1, Prr14l, Ccdc163, Pigk, Eif4a2, Tgoln2, Prkd2,
Zdhhc18, Itga11, Cilk1, Eny2, Mroh6, Nr2c2, Cfap144, Alg13, Hmgb1, Crtam, Ccl20, Aebp2, Tafa5, Stk40, Thg1l, Chrm3, Zfp599, Fkbp1b, Rp1, Tgfb2, Sdsl, Egflam, Cox7c, Zbtb8os, Mypop,
Dock2, Tbc1d13, Pold3, Haus4, Ndc80, Snx4, Ube2d3, Ccdc122, Rsl1d1, Dennd4a, Exoc1, Scn4a, Tincr, Slc25a39, Tmed1, Dalrd3, Bora, Fhl3, Fam194c, Inpp4b, Thra, Patj, Clhc1, Uqcrc2, Dipk2a,
Amotl1, Mro, Cldn12, Sfxn5, Slc16a9, Mpp4, Wwc3, Pkn2, Baiap2, Ncam1, Arrb2, Usp11, Ints6l, Apoc1, Asb2, Kdm3b, Casc3, Wasf1, Sdf2, Samd4a, Cd300a, Pnn, Slc44a5, Igfbp7, Psmb10,
Dennd1c, Cntd1, Map2, Zfp57, Fancg, Ppm1b, Wbp4, Pcolce2, Hoxc4, Abhd5, Tpm2, Grin2a, Ireb2, Ppp4c, Susd2, Cercam, Pacsin1, Lamb3, Nat9, Ganc, Sstr1, Actr10, Acadm, Sgk2, Cyrib,
Abtb2, Ube3b, Sema3b, Mon1b, Rad51ap1, Ndufb5, Ap2b1, Calhm2, Rgs14, Trio, Celsr1, Bend7, Ptpdc1, Rps6ka6, Gabarap, Gmip, Tmem43, Srsf4, Myo15b, Ncln, Dnaaf9, Gas5, C17h5orf24, Ralgps2, Adarb1,
Acp6, Dlg3, Cat, Mknk2, Rpl14, N4bp3, Pola2, Tent2, Akr1c3, Plod2, Myo5c, Nkapd1, Vill, Pdk1, Dnajc22, Tbc1d5, Zrsr2, Gdf5, Cxcl13, Alox15b, Pdk3, Tnfrsf10b, Zfand5, Polr3b, Gstm5l,
Sccpdh, Ccnd2, Mkln1, Orai3, Ppip5k1, Wwp2, Steap3, Zfp426, Kxd1, Alas1, Prss37, Tut4, Ppdpf, Kdm4a, Dync1li1, Lcat, Aggf1, Top2b, Mcm9, Slc25a28, Cdca3, Ano5, Smyd5, Dll1, Colec10,
C19h19orf53, Hpgd, Bhmt2, Prss50, Itgb7, Fuz, Efl1, Dis3, Adamts15, Ptprh, Dcst1, Sh3pxd2a, Akt2, Boll, Skint10, Vwa2, Rgl2, Gldn, Vwa7, Cyp20a1, Slc13a3, Nfx1, Cryz, Rtkn2, Ttc38,
Gpx7, Slc4a5, Hook3, Gnao1, Hmgb3, Gtf3c6, Vamp4, Cfap126, Apip, Prdm1, Kif3c, Slc25a13, Malsu1, Snap29, Actr5, Igfbp3, Med14, Agbl4, Ttc23l, Bmx, Cln8, Cacna1b, Hsdl1, Cltc, Fancm,
Rtn1, Brf1, Kazn, Airim, Specc1, Recql4, Ank2, Cwf19l1, Stk38l, Psen1, Emc3, Mst1, Apc2, Dct, Itpkb, Gsta4, Dgkz, Ndufb10, Ube2u, Slc25a36, Bicdl2, Upk3a, Plk1, Chst11, Tmem176b,
Exosc7, Shisa7, Hey2, Rprd2, Ibtk, Cacybp, Smarcad1, Zfp704, Ndufs8, Pnmt, Bmp4, Akr1c2, Aqp1, Shkbp1, Zfp473, Caskin2, Homez, Zdhhc6, Itm2a, Styxl1, Xrra1, Akt1s1, Irak3, Rtraf, Tlk2,
Zmat3, Fyn, Rarb, Gnaq, Snrpd2, Arhgef11, B3gnt2, Map3k9, Rgs11, Zfp638, Atp11b, Il1r2, Pan2, Rtn4, Unc93a, Tex2, Stk38, Fam135a, Lpin1, Ywhae, Fads1, Nek4, Ablim3, Zfp846, Plin2,
Topbp1, Nsmce4a, Spag4, Cav1, Bub1, Trpt1, Ccser1, Pde4c, Rapgef3, Sdhaf3, Pogz, Mlh1, Pnpla8, Cdk13, Slc25a17, Nol4, Erbb2, Fam3c, E4f1, Zfp770, Mylk2, Fxyd4, Zbtb49, Mlec, Drc8,
Map1lc3b, C1h10orf143, Stk11, Cdc42bpg, Dhrs2, Gtf2a1, Usf3, Ccni, Gprc6a, Ids, Med25, Nup107, Cnbd2, Kiaa1328, Actr3b, Dek, Grm7, Tnfrsf9, Stat5b, Nop58, Ccdc92, Reep6, Crnn, Smim14, Dnajc10,
Atad3a, Scpep1, Desi1, Rsph9, Slco1a4, Dagla, St3gal2, Pfdn5, Klc3, Slc29a2, Dffa, Appl1, Map3k15, Susd5, Rps18, Ly9, Svopl, Nsa2, Triqk, Dlst, Sfmbt1, Ldlrad3, Eif3h, Elk3, Cabin1,
Dtx3l, Ube2m, Ildr1, Pdlim1, Pacsin2, Als2cl, Cfap52, Tmem218, Gns, Manea, Tk2, Lsm6, Ntf3, Tfcp2, Xirp2, Caprin2, Ap2a2, Parvb, Hikeshi, Hnrnpab, Ndufb3, Sost, Cwc22, Nolc1, Trmt9b,
Adap1, Amn, Mpzl3, Ccnl1, Gba1, Mylk4, Usp45, Ifitm1, Fbxl16, Apbb2, Zc3h18, Fbxo46, Insc, Pkn3, Zcchc2, Odad1, Ube2n, Ctbp1, Hnrnph3, F7, Trdn, Lsm12, Nek3, Ldlr, Abcg4,
Syt3, Kif3a, Akr1b10, Wfdc17, Setd4, Cpne2, Bax, Rad51b, Agmo, Nsun7, Tenm2, Wdr35, Pigx, Tex26, Ubap2l, Mkrn1, Smg6, Tlk1, Ypel3, Slc35a3, Loxl3, Mtch2, Trim25, Herc2, Nub1,
Mrpl2, C5ar2, Phyhipl, Uchl3, Galnt6, Man2a1, Mroh8, Ptk2b, Mtdh, Med21, Pank2, Fank1, Erbin, Zfp428, RT1-Ha, Noa1, Rxrg, Rnf144a, Cdh17, Nes, Atg4c, Sulf2, Ppp1r3f, Dnaja4, Tubb4b,
Tnfaip6, Plekha4, Flvcr1, Gpr161, Slc4a7, Dipk2b, Wdr72, Ndufs5, Hpx, Abhd16a, Tpra1, Pinlyp, Vapa, Myd88, Tox3, Slc75a1, Maged1, Adcy6, Pik3r5, Gopc, Fsaf1, Gga1, Ssr4, C15h14orf119, Pkn1,
Gng2, Prr36, Cenpm, Nynrin, Stx2, Ccr2, Pld2, Sp4, Reg1a, Pcbp4, Bbs4, Ivns1abp, Syngap1, Tceal1, Tsr1, Tmem101, Ambp, Gba3, Acaa2, Arfrp1, Zmynd12, Immp2l, Nr5a1, Phldb2, Celf3,
Hipk3, Camsap1, Atp6v1e2, Fam193a, Morn2, Ncam2, Zfc3h1, Zfp75d, Hsd17b13, Ss18l1, Rmdn1, Epn2, Mapk7, Mgrn1, Ddx3x, Rrp36, Rbbp8nl, Ptprz1, Rabggtb, Csnk1a1, Daglb, Calu, Lrsam1, Ramac, Ticrr,
Heyl, Sh3tc2, Magix, Tex22, Zfp27, Ubap1l, Ulk4, Kctd15, Bag3, Tex101, Smo, Net1, Armc10, St6galnac1, Zfr2, Htra2, Cep250, Rps3a, Dbf4b, Gpnmb, Trap1, Rhog, Raly, Ccdc90b, B4galt7,
Fbxo38, Arrdc2, Fndc4, Snrnp200, Pde10a, Swt1, Cdr2, Hic2, Josd1, Krt15, Hadhb, Etv3, Ndst1, Snx27, Impa1, Cep295, Nipsnap1, Gnas, Rundc3b, Thtpa, Pdap1, C10h17orf67, Dapk2, Riok2, Ces3a,
Rapgefl1, Lins1, Atpaf2, Adhfe1, Dusp16, Mcmdc2, Mfn1, Fuca1, Gmnn, Tex12, Eif4e3, Prr5, Fbxo43, Pcyt1a, Yipf3, Trex2, Abcc3, St6gal1, Grm4, Nek5, Psph, Nqo2, Adamts4, Spdef, Qprt,
Serpinb8, Strap, Ints14, Lrrc36, Adamts5, Siva1, Dnajc5, Mcm5, Ddit3, Slc14a1, Cnot10, Yif1a, Trpm2, Map3k7, Rbm41, Acbd3, Ankrd44, Polm, Rnf150, Pmp22, Atrx, Hdac5, Fbxo31, Dcaf5, Zdhhc23,
Plgrkt, Mthfd1l, Hgsnat, Zfp276, Ggta1, Prkce, Fundc1, Sbf1, Ccdc102a, Rimkla, Nhlrc3, Emp1, Rassf2, B3galnt2, Nectin2, Pi4kb, B3gat1, Fgfr1op2, Tcaim, Zdhhc24, Vat1, Niban2, C16h19orf44, Unc5c, Pde5a,
Pcsk2, Asap1, Coxfa4l2, Gcdh, Kdm3a, Arcn1, Fam168a, Atg2a, Grin3a, Rnf187, Brd1, Zfp397, Zfp418, Smtn, Aldoc, Gpatch2l, Lman2, Exoc5, Lat, Rbbp6, Selenon, Tmem260, Zfp142, Thap2, Mrpl9,
Slc9a1, Lama3, Rabgap1, Col3a1, Ppm1j, Syce1l, Herpud2, Pimreg, Cct2, Clk2, Tnpo1, Drc12, Gcnt1, Tada3, Sycp2l, Ogdhl, Abcc5, Rbm39, Paip2b, Enosf1, Ttbk2, Sgms1, Smad9, Muc5b, Sltm,
Haus5, Nudt9, Cimap1b, Usp9x, Cyp4v3, Cyp19a1, Ciita, Zfp182, Nono, Cracr2a, Tmtc2, Xiap, Gemin2, Ric3, Adam21, Lamc1, Smc1b, Dnajc21, Pex5, Scaf4, Elf1, Enox2, Prpf31, Dph6, Cyp26a1,
Manf, Selenot, Rab29, Commd6, Mapk8ip3, Gfra1, C13h2orf76, Zdhhc19, Narf, Lrpprc, Mpnd, Gabarapl2, Prkci, Pkd1l3, Abcc6, Arhgap40, Dhcr7, Erich6, Mettl9, Gsn, Cops2, Arhgap39, Barx2, Zcrb1, Usp31,
Cldn10, Kdm2a, Ankrd9, Zfp937, Eif2ak2, Tmc6, Cdadc1, Alg10, Abhd1, Sfta2, Chd1, Cbarp, Spint1, Matcap1, Il20ra, Rgcc, Cyren, Cd200, N4bp2, Ncor1, Scn2b, Atp10b, St8sia2, Sfxn1, C2h5orf22,
Baz2a, Phf20l1, Tsks, Creb3l2, Otulin, Sar1b, C9orf72, Hmcn1, Dcun1d5, Trim42, Chrna9, Exosc3, Pik3ip1, Msr1, Ptn, Emc7, Tom1, Snx14, Fgfr1, Entpd3, Rasl11a, Lrpap1, Ppp3ca, Ifi44l, Atp5mj-ps1,
Arhgef37, Nedd4, Mst1r, Anp32a, Csgalnact2, Stard8, Pla2r1, H2bc12, Lsm3, M6pr, Macf1, Gcat, Tpm1, Rpp40, Mthfsd, Evc, Rab7a, Mvb12a, Cadps2, Klk7, Ufl1, Bhmt, Tmed8, Pwp2, Slc35f6,
Rmnd5a, Mettl17, Eya1, Vegfb, Col5a3, Hspa9, C15h3orf49, Ppp1r1a, Kiaa0319, Cyp17a1, Parpbp, Gal3st3, Tm4sf4, Krt19, Arpc1a, Dnmt3a, Synj2, Dock5, Cmtm6, Mapk1ip1l, Rfng, Rplp1, Haghl, Kcnq5, Mfap1a,
Tecpr2, Mppe1, Ddx1, Ddr1, Ccdc160, Rab31, Glt8d2, Dok2, Sema6b, Zfp521, Ahsg, Aste1, Pira2, Efcab6, Usp36, Col23a1, Nuak2, Nudt21, Itgb1bp1, C3ar1, Npm2, Rngtt, Arfip1, Psmg3, Eif1ax,
Cd164, Znf568l-ps1, Def8, Gcfc2, Fbxo22, Cdk18, Gpn2, S100a14, Slc39a12, Trappc3, Serpinb2, Fam219a, Tbc1d1, Stk25, Coa4, Slc66a2, Rhbdf1, Tbx2, Slx4, Mat2b, Rps6, Cers5, Ppara, Mcemp1, Ppp1r13l,
Hdac9, Jazf1, Tbccd1, Myo5a, Csrp1, Ppwd1, Tbx20, Tpm3, Pde11a, Atp6v1a, Tlr4, Opa1, Ccdc9, Hnf1a, Rbms2, Sit1, Sirt3, Catsper3, Isyna1, C6h14orf132, Clspn, Plac8l1, Chd6, Frmd3, Gpr35,
Tmem278, Lims2, Pcdh18, Txnl4b, Rab11a, Hpse, Vasp, Kpna3, Slc38a3, Tenm3, Tbx15, Tubg2, Eif2d, Rprd1b, Nsun4, Wdr90, Bmp3, Cry1, Ckap2l, Nrbp1, Riok1, Fam91a1, Mgst1, Kbtbd3, Pom121,
Fkbp8, Ankrd6, Fam120c, Rergl, Ccdc191, Fau, Saal1, Cd55, Casp8, Mrpl12, Pcp4, Cep70, Tbrg4, Dsn1, Abat, Sdcbp, Sec14l5, Sphk2, Atp6v1f, Glo1, Cdon, Drc2, Fsd1, Zbtb6, St6galnac2,
Peli1, Eif4e1b, Phlda2, Gramd2b, Larp4, Trerf1, Exoc3l2, R3hdm1, Kank4, Qrsl1, Mettl6, Mpzl1, Txlna, Pglyrp4, Glb1, Trim31, Pdgfb, Rap2a, Adgre5, Zfp106, Phf7, Rpl23a, Kat14, Ctnnal1, Dnah7,
Cacna2d4, Mrto4, Cbr4, Pth1r, Fam114a1, Cfap91, Csf1r, Eif4ebp1, Khdrbs3, Uqcc4, Ube2s, Cbs, Clasp2, Bdh1, Pcgf1, Rhobtb2, Eif2b5, Apc, Rpn1, Ptpn3, Casz1, Shisa6, Adgrd1, Pik3ap1, Ccdc186,
Kptn, C20h22orf15, Rogdi, Zmynd11, Wdr93, Tbcd, Arl5b, Plcb2, Adamtsl5, Mttp, Upk3b, Atp6v1h, Ube2h, Irs2, Morf4l1, Banf2, Podnl1, Mospd1, Ablim2, Traip, Ddx39a, Xpo6, Spmap1, Foxn2, Rps6ka2,
Ctc1, Scin, Adi1, Rnf38, Eif1ad, Txnrd3, Bbs1, Pex5l, Smc6, Rpl27a, Mtmr3, Flt1, Nfkbiz, Clpb, Pde6a, Fam90a1a, Asb6, Tmem9, Itgb1bp2, Dcaf4, Klf8, Gpr15lg, Ppp2r2b, Zc2hc1c, Rap1b,
Aif1, Agbl3, Wee1, Acss3, Ezr, Samd12, Fyb2, Nrg3, Virma, Poc1a, Dcun1d4, Cux2, Zscan25, Prmt5, Cps1, Coq5, Ptpn7, Zscan20, Krr1, Sh3bp4, Ascc1, Pdik1l, Tbc1d14, Mid1, Axin1,
Prps2, Dtd1, Cep126, Picalm, Gbf1, Ppp1r12b, Ltap1, Anapc16, Gnl3, Anks6, Zfp608, Slc22a17, Cep95, Tbc1d10c, Arhgef19, Rpl3, Adap2, Bmpr2, Zfp647, Pde7b, Cep192, Wdr59, Iqsec3, Pdia6, Rin2,
Lrrc28, Greb1l, Dars1, Ubn1, Mmaa, Glg1, Clock, Ryk, Myl12a, C1h19orf12, Ppfia3, Gtf3c4, Gng4, Far1, Trak1, Usp6nl, Agbl5, Itgav, Naca, Prrx1, Nr3c2, Foxj2, Stk24, Lman2l, Aanat,
Stx1a, Elovl3, Plekhg3, Zfp169, Caln1, Trip6, Cops7a, Mrpl49, Klk5, Bltp2, Hnrnpul1, Anxa7, Rpl31, Drap1, Mrps25, Mylip, Lhx3, Abhd2, Camta2, Ell, Faah, Wbp1l, Trim52, Arl3, Edn2,
Stxbp1, Scamp3, Rab11fip4, Ror1, Mctp2, Cox6c, Ctse, Stac, Ar, Pkd1l1, Klf5, Cd69, Opa3, Atp2b2, Arhgap10, Myo1d, Sf3a1, Fkbp11, Pogk, Hspa5, Cacna1e, Lmo1, Per2, Large1, Scgb1d2,
Ssbp4, Esrrg, Prpf4, Prlr, Pgd, Pcbp2, Dnajc7, Asmt, Nol8, Kcnn4, Dph2, Litaf, Vegfc, Scamp2, Ovch2, Etnk1, Lcn12, Gemin5, Duoxa1, Entpd6, Ntrk3, Hpcal4, Foxo3, Eno3, Mcm4,
Mmp2, Aff4, Clic6, Gpsm1, Prpf38a, Cspp1, Prrc1, Nqo1, Klhl14, Dnah17, Wbp2nl, Prdm2, Srd5a1, Cbx5, Htr6, Osbpl1a, Slc39a9, Acsl3, Loxl4, Atp2c2, Pald1, C7h22orf23, Gnat2, Nle1, Cpvl,
Kat6a, Mpg, Mlst8, Kirrel2, Atp6v1c2, Wdfy2, Snx30, Nhlrc2, Marcksl1, Fbxw9, Znf408, Cgnl1, Mrpl15, Bex4, Lrrc40, Laptm4b, Rcc2, Frk, Reck, Enpp3, Katnal2, 4933427D14Rikl, Susd6, Smc3, Slain1,
Oas1a, Prkar2b, Slc29a1, Fbxo28, Arl15, Dipk1c, Cramp1, Nfxl1, Sema4a, Sec23a, Rbm4b, Rad23b, Tmem74, Ddc, Mmp21, Pgap3, Extl1, Ddx20, Ppfia2, B3gnt9, Mex3a, Adprs, Ythdf3, Scoc, Snx2,
Zfp395, Iqch, Ankrd40, Sart3, Septin2, Calcoco1, Ddx21, Hexa, Serpinf2, Bbip1, Fgd1, Gabrd, Prkg2, Radx, Vcp, RT1-Bb, Dhx9, Cd44, Cplane1, Crtc2, Abhd3, Cpne3, Tmc7, Pdlim7, Armc6,
Mcf2, Hjurp, Ror2, Ndufa10, Tmx1, Pex10, Mcrip2, Mansc1, Clec9a, Whamm, Fcho2, Epc1, Plac9, Zfp831, Lhfpl2, Tnk2, Lhx1, Odc1, Tmem242, Kif20b, Matn4, Cd79b, Erlin2, Itgb1, Tmub2,
Ido2, Birc5, Astl, Ndufaf3, Abhd17a, Ifi30, Mbtps2, Mpp3, Nol4l, Nos3, Rnf167, Tead3, Atf2, Fgd5, Rnf145, Tgfb1, Rubcn, Rnf20, Acvr2a, Lypd6b, Polr1b, Heph, Znrf2, Copg1, Pnisr,
Pcgf2, Chga, Arih2, Ppif, Ptpn18, Rpl27, Zbtb43, Rbm25, Usp30, Cntnap3, Ate1, Klhl6, Ccdc25, M1ap, Tubb1, Slit3, Rcc1, Ip6k2, Efna1, Slc24a4, Taf4, Ptgr3, Pomp, Wdr86, Fez2,
Klhl13, Adgrg5, Tfdp1, Hk3, Tuba1b, Postn, Plekhg7, Clba1, Prpf19, Impg1, Skic3, Rps6kb2, Cchcr1, Nol9, Map2k2, Gpr65, Catsperd, Helz, Podn, Enoph1, Mpc1, Cass4, Gtpbp10, Gfus, Golim4,
Cxxc5, Comp, Esco2, Trip12, Ccna2, Capn7, Malt1, Hsd17b12, Trak2, Capn1, Mfsd11, Ddhd1, Ccdc28b, Rpl11, Sec13, Spns2, Fam20b, Cep131, Cfl1, Arel1, Ldlrad1, Fxyd1, Speg, Aoc3, Nr0b1,
Zswim7, Bpifa2, Vxn, Pex3, Cdyl2, Meltf, Cpeb4, Sycp1, Csrnp2, Cops8, Hoxd11, Ciapin1, Mtmr12, Padi2, Usp13, Rbms3, Slc1a1, Thop1, Tsga10, Rab2a, Ppef2, Il7, Hoxa13, Man2b2, Plekhg4,
Nlrp5, Nek7, Pusl1, Chd2, Kank2, Ehf, Aamp, Marchf6, Smim20, Npc1l1, Tmem120b, Rab40b, Pop4, Srebf2, Kiaa0319l, Znf599l-ps1, Ripk3, Arrdc3, Fam174b, Dab2, Zfp113, Cdk10, Tap2, Gnl3l, Rbm12b,
Nbeal2, Chd9, Grb2, Il24, P4ha1, Kirrel1, S100a10, Ttc7b, Vash2, Cenpk, Rapsn, Relt, Plin3, F2rl3, Rnasel, Acsf3, Oaf, Acsl5, Map4k3, Mier2, Hltf, Lrrc59, Pdzd7, Armc3, Cadm1,
Cracr2b, Rai2, Cdc42ep3, Sirt2, Alox12b, Smim15, Spring1, Faim2, Cdkl4, Hesx1, Sp100, Rbis, Chmp7, Rab37, Tle6, Lamp5, Ly96, Rcn2, Efcab12, Frmd8, Cytip, Itih4, Uri1, Kcne3, Eif3a,
Pyroxd1, Ahnak2, Atp10d, Fam227a, Cds1, Rpp30, Ptges3, Src, Psmb7, Rbpms, Pdrg1, Arhgap4, Snf8, Mecr, Casq1, Stmn1, Tada2a, Htr3a, Glce, Taf5, Bcl7a, Rnf19b, Stum, Psen2, Cdk5,
Eno1, Fahd2a, Sfrp4, Card19, Ext1, Rgn, Akap12, Rbmx2, Ucp2, Ier3ip1-ps1, Nfasc, Smim1, Irak2, Pja1, App, Fbxo17, Ndufaf7, Gpr156, Rrp8, Akap7, Ndufa7, Prmt2ip, Gab1, Ddb1, Pde1a,
Nr2f2, Dvl1, Tex35, Arl13b, Flna, Idh3b, Mdfi, Uspl1, Ubr1, Zfp566, Dvl2, Mims1, Dnajc18, Calm2, Krt80, Slc2a3, Kmt5a, Miso1, Sptbn5, Rnf4, Mrps9, Adamts2, Filip1, C7h8orf33, Klhdc9,
Usp42, Mocs2, Ctu2, Esrrb, Mmp13, Park7, Tbc1d15, Lpcat1, Col6a6, Dclre1a, Nlrc3, Tmprss5, Dnajc9, Tmem123, Kmo, Enc1, Ncoa4, Rnf8, Fosb, Kdm4b, Ephb6, Hmgn3, Orai2, Ppp2r3b, Cybrd1,
Kcnc4, Lsm14b, Plxnb3, Cfap68, Nbas, Tmed5, Golgb1, Prrc2b, Galnt7, Siae, Tor1a, Zfp335, Col11a2, Klhdc4, Ap1m1, Rpl22l1, Tekt5, Gpr155, Pex6, Nol10, Igf2r, Ccdc93, Sbno2, Med9, Zdhhc9,
Pgm1, Abi3bp, Mllt3, Lgals2, Mafk, Mcm2, Gins2, Crip1, Tmem126b, Hdac3, Slc26a11, Edf1, Pitpna, Crem, C2cd2l, Rabepk, Or2l13, Cd300c, Ttc1, Slc25a22, Nop9, Bcar1, Tbl2, Stat1, Fto,
Cul9, Med24, Napg, Ptgds, Ddx52, Ppm1h, Foxk2, Wdr89, Cldn16, Ulk2, Exosc9, Mul1, Igfbp5, Ppp1r18, Dot1l, Dennd3, Mast2, Zfp385d, Tbc1d22a, Fbxl4, Rack1, Slc9a4, Bcam, Eef2kmt, Pcsk7,
Nagk, Ehd3, Magi3, Capn12, Actr8, Ppp4r1, Pkia, Med13, Ccdc88b, Ndst4, Rpl8, Pik3r2, Meis2, Tbxas1, Amhr2, St6galnac3, Suclg1, Sdc2, Il16, Septin8, Vac14, Slc35e3, Inpp1, Ccdc17, Oxr1,
Zbtb14, Numb, Nr2c1, Dll3, Tacc1, Rtn4rl2, Il1rapl2, Mrs2, Fbxl12, Themis2, Polr2l, Hnrnpdl, Sez6, Elp2, Tubal3, Micall1, Hdac10, Sar1a, Lyst, Skic8, Edil3, Tm4sf1, Ube2v2, Tmem254, Loxl1,
Cerk, Znrf3, Fkbp10, Havcr1, Hrh2, Efhb, Tmem132c, Mak, Sec23ip, Trpv1, Prelid1, Akap11, Ccdc77, S100z, Chd3, Herc1, Foxa2, Macroh2a2, Ifrd1, Cyth3, Mef2a, Bms1, Aqp7, Cisd1, Sytl4,
Lyl1, Papss1, Ktn1, Mob3a, Garem1, Sult1e1, Ern1, Mlxipl, Nkrf, Kctd19, Gramd1b, Bub1b, Top6bl, Plch1, Zbtb48, Ddx23, Degs2, Gtf2h4, Ric8a, Prdm10, Col2a1, Agtrap, Lrp6, Rhot2, Drd2,
Tma16, Prcc, Nell1, Timm13, Lrch1, Ccna1, Zfp687, Gria2, Babam2, Zfand6, Gnai3, Lypla2, Maco1, Blmh, Cox17, Dock6, Scarf1, Hars2, Tsen54, Lrrc45, Shq1, Exoc6, Necap2, Dstn, Csad,
Cbfb, Taf3, Prpf40b, Fgd3, Zfat, Dbnl, Cc2d1b, Sult1a1, Neil2, Mllt1, Shprh, Sardh, Numbl, Pbx4, Lmntd1, Stab1, Rfx2, Map3k3, Pmp2, Nmt2, Rhebl1, Slc15a2, Papola, Zmpste24, Prickle4,
Chrac1, Sdc1, Chm, Aif1l, Kcp, Ift88, Ceacam15, Ralbp1, Frmpd1, Zc3h10, Ripk4, Vash1, Rfxank, Pip4k2b, Rps6kb1, Dnm3, Dcxr, Trim39, Catsperg, Slc30a8, Pelp1, Kcnh4, Tmem50a, NEWGENE_1311937, Mxd3,
Asb1, Cyp3a2, Tenm4, Lzic, Cpsf4l, Col9a1, Aoc1, Slc22a15, Bltp3b, Nme7, Cplx1, Ufc1, Scaf8, Mbtps1, Arhgef3, Ficd, Ebi3, Mocos, Tmtc1, Gprc5b, Spag6, Mib2, Tln1, Igsf3, Slc25a19,
C13h1orf116, Dgkb, Zfp873, Gabbr1, Krtcap2, Supt6h, Camk2b, Nlk, Mcoln3, Ipo8, Ero1b, Nme5, Polr2f, Klhdc8b, Mmrn2, Bhlhe41, Arsk, Golga5, Clmp, Ap2a1, Atg4d, Mpdz, Mrpl50, Aph1b, Bckdha,
Pi4ka, Pdcd2l, Dzip3, Clca2, Hbp1, Mapkap1, Clmn, Skida1, Pwwp3b, Scn5a, Sfi1, Loxl2, Syt17, Sf3b3, Atp6v1e1, Esrra, Chtf18, Tbc1d12, Vav3, Cbll1, Adgrg6, Abi1, Rnf139, Chct1, Crkl,
Diaph2, Cyb5r3, Krt17, Cdk9, Srsf9, Cog8, Micos13, Stk32c, Smarcal1, Megf6, Itga2, Tcaf2, Tgfbr3l, Dnph1, Ret, Comtd1, Iqgap3, Dnajc11, Golph3l, Crk, Rnf169, Dus3l, Meox1, Lat2, Gtf2ird1,
Kif5c, Dnah12, Ssh2, Dgka, Commd7, Anapc4, Rps5, Arv1, Faap100, Katna1, Ndufb2, Yme1l1, Ankrd55, Hnrnpm, Acot11, Rbl1, Phf19, Rgsl1, Tet1, Zfyve9, Dennd2c, Sncg, Capns1, Iglon5, Lgals3bp,
Nxpe3, Tas1r1, Ptpn21, Usp38, Yju2, Csk, Tada1, RT1-A2, Arhgap33, Bin3, Ttll12, Impdh2, Utp25, Arf3, Kiaa0930, Fam185a, Adsl, Dnaaf8, Toe1, Gp5, Nkx2-2, Slamf7, Slc25a25, Gnat1, Ankra2,
Spn, Ncmap, Cdc42se2, Mboat2, Trpm7, Sphk1, Ankle2, Prss21, Sgo2, Aoc2-ps1, Plb1, Atg9a, Pcsk1n, Ranbp17, Tmem245, Tmem38a, Cep104, Basp1, Fbxo27, Sart1, Jak1, Mad1l1, Hcn1, Ggps1, Stim2,
Mtmr2, Tspan10, RT1-CE5, Tmem141, C1h15orf40, Scai, Safb, Ccdc112, Gzf1, Rad54l2, Ccdc200, Mrps12, Fcer2, Cimip5, Slc39a4, Mki67, Fgf12, Cand1, Pik3cg, Trpm3, Tlcd3a, Ralb, Add1, Smpdl3b, Cptp,
Bphl, Tipin, Rce1, RGD1311745, Sst, Mtnap1, Nexn, Ccdc97, Adgrv1, Adam17, Dnajb12, Ccdc82, Polh, Parp6, Pard3, Scfd1, Sh3bp1, Sirt5, Nek11, Gamt, Pasd1, Map7d3, Icmt, Wdr77, Prxl2a,
Fxyd7, Rpp38, Pitpnm2, Bnip2, Pop1, Prkcd, Cryaa, Pacc1, Epn1, Rexo2, Cdkl2, Dusp14, Nacad, Myo16, Tac4, Alkbh6, Aldh1l1, Hdgf, Mx1, Pidd1, Dlg5, Lrrfip1, Hhipl2, Arhgap29, Ap5s1,
Maob, Bpnt1, Med11, Arpp19, Zfp445, Popdc2, Evl, Eomes, Olfml2a, Gcn1, Slc23a3, Trappc13, Nkd2, Mxd1, Plpp7, Ldlrad4, Gfod1, Lmx1b, Maea, Dpp4, Nxn, Gnptg, Tox, Fcgr2b, Il34,
Ebf4, Spint2, Wiz, Arl6ip1, Abcb4, Gucd1, Efcab10, Frmd5, Entpd5, Rbbp9, Krt4, Mrpl46, Fmnl3, Tmem181, Ttc24, Itga2b, Iqank1, Myo1g, Gnrhr, Yap1, Heatr6, Tigar, Mtss2, Ank3, G2,
Gmpr, Cgn, Hivep2, Krt7, Adat2, Plppr2, Ptprb, Hs1bp3, Rnf152, Ccne1, Rab32, Sf1, Mllt10, Gramd1a, Stx6, Kcnt2, Mcf2l, Septin11, Upk1a, Dgkk, Wnk2, Mmp28, Rcor2, Sort1, Atoh8,
Bet1l, Palm, Hmgcl, Nup54, Fblim1, Zfp280d, Plxdc1, Kif11, Nol3, Cdh18, Spart, Vwde, Galnt15, Trhde, Flii, Klk6, Prmt8, Wapl, Tlcd2, Ears2, Rabggta, Ttc39c, Ctdp1, Bud31, Hdx,
Stk3, Myl7, Dbp, Cnst, Dbr1, Selenok, Aftph, Kif13a, Fndc5, Dnajc15, Gnpat, Bank1, Eif4g2, Pdia3, Ldhd, Strn4, Hgs, Eif4a3, Pmel, Polr2k, Naprt, Abl2, Rab21, Myl11, Shb,
Gpat2, Mybph, Nceh1, Bcas1, Cdo1, Myo7b, Eif4enif1, Nid2, Rgs16, Aldh9a1, Sult4a1, Nlrp3, Crb2, Frey1, Smarca2, Cep97, Coro1b, Myh6, Tpmt, Ube2j2, Rpusd1, Sem1, Traf4, Krabd1, Mettl4,
Cpz, Pdcd7, Mlxip, Ltc4s, Rasa1, Gpr137b, Klhl20, Axdnd1, Mxra8, Swi5, Psme4, Rnft1, Dnm1, Crebrf, Shc1, Kiaa0825, Eif2b4, Trappc6b, Atp6v0a1, Slc38a1, Stox2, Gemin8, Fam171a2, Etv6, Sgsm2,
Thoc5, Pros1, Hydin, Elovl1, Dnmt3b, Dock9, Map3k4, Cyp27a1, Mre11, Mitd1, Birc2, Ripk1, Kat2a, Pip5k1c, Pik3c3, Psma2, Gcsh, P3h3, Dmc1, Pdlim2, Rnft2, Tekt2, Igsf8, Tiam1, Reep4,
Plaat3, Heatr9, Uck2, Mtg1, Tmem94, C6, Rtbdn, Shoc1, Dtx1, Dnai7, Shisa2, Tia1, Commd9, Tgds, Foxred2, Zbtb9, Parp11, Tmem265, Cdip1, Ptger3, Rpl18, Tmx4, Slc41a3, Pea15, Fbxl6,
Ntpcr, Cenatac, Hrg, Rpn2, Gale, Nadsyn1, Apex1, Uts2b, Slc45a2, Iqgap2, Smkr1-ps1, Zdhhc20, Dgcr6, Higd1b, F11r, C3h20orf96, Pik3c2g, Rida, C9h2orf69, Syt11, Ugt2b7, Ctdspl2, Tie1, Ecd, Klhl31,
Cnr1, Htatsf1, Eif4h, Slirp, Acaa1a, Scarb2, Mast3, Zfp862, Slc35g1, Palld, Gen1, Cnot1, Bola3, Hadha, Cyth2, Adamts17, Opcml, Psmb9, Ttf2, Pla2g2d, Etnk2, Tpst1, Kif1a, Mrpl28, Pop7,
Nek8, Chrne, Senp2, Hsd11b2, Nob1, Slc12a2, Tmc8, Echs1, Slc9d1, Il1rl2, Wdr82, Tti1, Rimbp2, Nsmce1, Rere, Ninj2, Zfp655, Ahcyl1, Slc43a3, Cd109, Epha7, Rars2, Drc10, Kifc3, Ep400,
Smarcc2, Slc16a14, Cdc123, Fignl2, Rpl22, Rbbp4, Plaur, Ssx2ip, Faap20, Tcp11l2, Ubtf, Dhrsx, Slc35c2, Traf7, Nrxn2, Nit1, Kctd17, Carmn, Rbx1, Wdr53, Pin4, Cdan1, Phyhd1, Gabarapl1, Shh,
Ankmy1, Lpo, Tapbp, Polr2g, Atxn7l3, Sec24a, Atp13a3, Dclk3, Catspert, Cdnf, Bysl, Msl3l2, Fbxw8, Fry, Zmat2, Tbc1d2, Rmnd1, Rbm45, Tep1, Epcam, Igsf10, Snrpe, Gbp3, Vps50, Unc13d,
Stat3, Smarce1, Vdac3, Mindy3, Gtf2e2, Nyap1, Nedd4l, Ago3, Timmdc1, Emx2os, Cpsf6, Liph, Fn3k, Rasgef1a, Adcy3, Sec14l4, Zfp185, Sac3d1, Zfp69, Znf354b, Rtca, Meiob, Ptdss2, Prok1, Arih1,
Pygl, Naa20, Smim43, Vars2, Endov, Zfp202, Slc28a1, Phlpp2, Tmem121, Slc26a3, Strn, Rab3il1, C19h16orf86, Srcap, Greb1, Rbsn, Aga, Dusp11, Taf2, Mdga1, Arhgef40, Alpk2, Zfp697, Spata6l, Rsph6a
